Set: PMC2880427-bcr2472-S6.xls-core Down Edge weights-Additional File 6 - Interaction Confidence
Species: Homo sapiens
Database: Enrichr library Rummagene signatures
Study: PMC2880427
Set type: gene sets mined from supplementary tables of open-access papers
Resource: https://rummagene.com/

Labelled down (22):
- AIF1 (allograft inflammatory factor 1)
- ATP5F1E (ATP synthase F1 subunit epsilon)
- ATP5F1EP2 (ATP synthase F1 subunit epsilon pseudogene 2)
- CAMP (cathelicidin antimicrobial peptide)
- CASP4 (caspase 4)
- CASP5 (caspase 5)
- CSTA (cystatin A)
- DEFA5 (defensin alpha 5)
- LTF (lactotransferrin)
- PLCB3 (phospholipase C beta 3)
- PPBP (pro-platelet basic protein)
- RPL36A (ribosomal protein L36a)
- RPL6 (ribosomal protein L6)
- RPL7 (ribosomal protein L7)
- RPS25 (ribosomal protein S25)
- SNRPE (small nuclear ribonucleoprotein polypeptide E)
- SOCS3 (suppressor of cytokine signaling 3)
- TNFSF14 (TNF superfamily member 14)
- TOMM7 (translocase of outer mitochondrial membrane 7)
- TXN (thioredoxin)
- UBA52 (ubiquitin A-52 residue ribosomal protein fusion product 1)
- USP10 (ubiquitin specific peptidase 10)
